Organism: Macaca mulatta
Source: Gene Ontology annotations
Aspect: molecular function
Evidence codes: IBA biological aspect of ancestor; IEA electronic annotation

Genes annotated directly (1):
- ITPA (inosine triphosphatase): enables, IBA; IEA

GO term: dITP diphosphatase activity
Catalysis of the reaction: dITP + H2O = dIMP + H+ + diphosphate.
Identifier: GO:0035870
Synonyms: 2'-deoxyinosine-5'-triphosphate pyrophosphohydrolase activity; deoxyinosine triphosphate pyrophosphatase activity; dITP pyrophosphatase activity
Parent terms: is a nucleoside triphosphate diphosphatase activity
